congenital hypothyroidism
Homo sapiens, Harmonizome dataset DISEASES Text-mining Gene-Disease Association Evidence Scores

A hypothyroidism that is present at birth. (Human Disease Ontology, DOID_0050328)

Set type: disease
Association: gene-disease associations from automated text-mining of biomedical literature
Measurement: association by text-mining

Genes (114):
PAX8, DUOXA2, TG, FOXE1, TPO, SLC5A7, TSHB, DUOX2, TSHR, IYD, NKX2-1, SERPINA7, TRH, CKAP2, DUOXA1, CLTC, NKX2-5, GLIS3, SLC26A4, DUOX1, SLC5A5, POU1F1, ZNF252P, ARPC5, TPST2,
GNAS, IGSF1, DNAJC17, SFTA3, STAMBP, DIO2, PROP1, SLC16A10, TRHR, HESX1, ARPC5L, SLC16A2, TRIM37, THRB, GLIS1, HHEX, NLGN3, IGF1, LHX3, SELENOS, RASD2, G6PD, SERINC5, GLIS2, NTNG1,
GPX5, GPX4, PAX2, NEUROD2, NTNG2, GPX1, SAR1A, RAP2B, RAB1B, SFTPB, IGFBP3, ARF3, SFTPC, NKX6-1, PRDX5, TXNRD2, PRL, THRA, BTD, CALCA, FRG1, SEM1, ERP29, SMARCAL1, WDHD1,
EPHA5, FBN2, TAS1R1, SLC1A3, DIO1, MEMO1, THOP1, AFP, WWTR1, SLCO1C1, TGM1, CA10, HOXB4, SGPL1, SALL1, ANXA6, DECR1, NGDN, SLC5A8, TBX1, HLA-A, THEM5, SLC1A2, SEPTIN2, ADCY2,
ACHE, GH1, POMC, NRGN, ELP1, CRYBB2, NME4, NME3, PRDM16, VEGFD, PTH, GCDH, APOB, PVALB
